Organism: Mus musculus
Source: miEAA, GO Annotations indirect mature

microRNAs (12):
mmu-miR-1938 mmu-miR-466d-5p mmu-miR-3089-5p mmu-miR-2136 mmu-miR-3062-5p mmu-miR-704 mmu-miR-743a-3p mmu-miR-466i-5p mmu-miR-1195 mmu-miR-466l-5p mmu-miR-743b-3p mmu-miR-466k

microRNA set: polynucleotide 3'-phosphatase activity (GO:0046403)
